nitric oxide catabolic process
Dictyostelium discoideum, Gene Ontology annotations

The chemical reactions and pathways resulting in the breakdown of nitric oxide, nitrogen monoxide (NO), a colorless gas only slightly soluble in water.

Identifier: GO:0046210
Synonyms: nitric oxide breakdown; nitric oxide catabolism; nitric oxide degradation
Parent terms: is a catabolic process; is a nitric oxide metabolic process
Aspect: biological process
Evidence codes: IBA biological aspect of ancestor

Genes annotated directly (2):
- fhbB (hypothetical protein): involved in, IBA
- fhbA (hypothetical protein): involved in, IBA
